ELK1 (ETS transcription factor ELK1)
Homo sapiens, RegNetwork

Targets (903):
ZNF438, FOXL2NB, FZD4, HES6, LITATS1, LIN37, WDR46, KICS2, INSIG2, MTX2, HTRA2, C5orf63, SLC39A11, HOXA5, OGFRP1, ACSF3, TRPM3, ITPA, TRAF7, UBE2I, STARD13, AKAP10, ZDHHC14, CAMK2N1, ZNF655,
GABARAPL2, FBRSL1, PARD3, RPL32P3, TRIM44, YPEL5, TNF, AZI2, LLPH, PGM3, MYO1C, ADPRM, CITED2, VEZT, NECAP2, ELMO1, WDR90, UBOX5, UBE2V1, SUDS3, RPL15, TMEM208, CELF1, COX15, PIGW,
LCK, UNC13D, SYVN1, TM6SF1, UBE2E3, CRB3, RAMP2-AS1, EMG1, USP11, SLC35A5, CAP1, TSEN54, RAD23A, TBC1D22A, CEP41, PA2G4P4, ALYREF, GPR155, BEGAIN, ASB1, ERCC1, SLC30A7, BANF1, KCTD5, ZNF580,
RRAGA, MIR3618, IQANK1, CCND3, IRF1, CENPF, YRDC, MYL6B, SERBP1, CIDEB, PPP1R11, SELENOS, SLC6A4, YAE1, ARHGEF4, EXT1, TLR9, PSME4, CCDC73, KTI12, FES, PRDX5, NAT14, UBR3, ATP1B1,
CCN5, SNORD72, EPB41L4A, STK4-DT, INO80B, LPIN3, TRPT1, WDR3, RIMBP3B, GTSF1, TMEM161B-DT, LOC100128531, PGAP6, ILK, CCND1, XKR7, PPOX, KCNQ4, SERPINH1, MCM10, SNORA5B, FBXW2, PRPF19, KIF22, ACTG2,
SNORD105, KLF4, JADE2, TMEM187, ANKHD1, SENP1, ZNF608, BRCA1, MED25, MIR4517, FGR, CARHSP1, ABITRAM, SND1, ELP2, ZAR1L, PMM2, PAX6-AS1, LRRC47, HNRNPUL1, EVA1C, THAP5, MAP2K1, ZNF322, TFR2,
MAP4K3, ALOX12-AS1, PLAT, SCYL2, HEATR1, PAK4, LYSMD1, ATXN7L3, RHOA, SPIB, GPR108, PSCA, C8orf44, CXorf65, EPN1, NT5M, SLBP, AURKAIP1, SNORD10, WDR37, REXO5, SNORA5A, RMRP, RGP1, COX7B2,
VASN, MED8, AP3B1, PARL, ITSN2, SFR1, KCNH8, PRL, EMP3, SMS, RMND5A, ARHGAP1, TUBGCP2, ARHGAP27, SNORA7B, CEBPB, ZNF513, MORC3, PIAS2, MAPK12, WDR97, ZNF436, SHC1, CDC45, SNORA7A,
PNMA2, MOB4, PITPNM1, MIR3960, RARA, AP1M1, SIN3A, C2CD3, EGR1, MON2, FBXW11, MAPK9, MIR4680, SNIP1, GRB10, CCDC18-AS1, MTBP, DZIP3, ABI2, SMPX, HOXC5, ZNF787, NDUFA13, TOR1AIP1, ODAD4,
PSEN1, TMEM127, PLEKHG2, TIGD6, BATF2, NUP214, THAP8, SMCO4, JAZF1, SLC39A13, RPL27, RPL32, PRKAG2-AS1, SBNO2, CGGBP1, CIDECP1, LOC100507557, SNORD84, ST7L, WBP1, ACBD3, UXT, STK16, GEMIN8, ELK4,
SPOP, PDRG1, MAPK8, TPI1P2, ZNF35, VPS39, SAXO2, ERCC3, MIR2861, IL2RG, SF3A1, EPHA2, CBARP, CFDP1, KDM5A, SNRNP48, THUMPD3-AS1, TANGO2, CCT8, TMEM198, TUFM, KIF4A, SPATA24, PCBP1-AS1, HPS1,
BIRC3, EEF1B2, ZBTB11-AS1, UBL7-DT, LOC642852, TMCO4, CA9, NOL7, TUBGCP4, CSPP1, TMOD4, SNCA, STUB1, SETDB1, LOC100507250, LRRC49, GATA5, DBR1, MRPL3, CXADR, UBE2Q1, TBC1D17, CHCHD5, ADISSP, UBE2J2,
DCDC1, CBX8, LNP1, ZNF24, SMG7-AS1, ATG2B, NR1H3, RNPS1, PLD3, ACD, MTUS1, METTL2B, MAPK11, STPG2, ZBTB45, P4HB, CREB3L1, TMUB1, PRF1, SLC25A20, TTC4, DCAF15, GDPGP1, KMT5A, EFNA3,
ZZEF1, PER2, NHLRC2, CDKL3, TNFSF13, CBL, CLCN6, SLC39A9, PDE12, GFM1, MCL1, MAPK13, POLR2K, OLFM1, BLM, ZKSCAN5, CCND2, BOLA2, FUT1, WFDC3, MTPN, RPL11, ABHD13, ZDHHC7, DPYSL2,
AP2S1, NIPBL-DT, SEC13, UVSSA, KYAT1, LZIC, BTBD16, OSR1, KCND3, TCOF1, DDX49, NUP155, MGC12916, EZH2, XKR5, LINC00886, LEPROTL1, ZNF568, GPSM1, YME1L1, ATP1B3, AP3S2, XPNPEP3, GTF2A1, PHOSPHO2-KLHL23,
PPHLN1, WDR76, GLB1L, DHX8, BRIX1, VAV1, ALKBH6, KAT7, PEX2, PICK1, PEG3-AS1, ARPC4, RB1-DT, IL11, MDM4, ARID2, KLHDC3, INO80B-WBP1, DNAJC8, TRIM35, HSBP1L1, VIRMA, ZFP36, CCDC71, USP3,
NEK6, HCFC1, SUPT5H, UACA, DLX4, GAR1, ID1, IGF2-AS, BAG6, SNORA70, DNLZ, SNORD60, HCG18, PIK3R1, PDGFB, RALA, EDRF1, ARFRP1, YPEL1, HCG17, USP19, TRMT10B, CSNK1A1, SNORD67, UBALD1,
RAPH1, ZFP3, LOC100272217, RPL10, MIR3609, ACAP2, SAMD10, ZSCAN29, BROX, MECOM, SUSD1, SKI, ATMIN, LOC143666, DDX55, TBX6, PIGO, NOTUM, EIF5A2, ZDHHC13, EIF5A, B3GAT3, LOC285074, SLC6A9, BOLA2B,
ZNF697, KCNN2, ZNF407-AS1, CREBBP, RGL2, CORO1C, PACC1, MIR4721, ERI2, MLLT1, COMMD5, SSC5D, CPSF3, LAG3, PRKG2, RNF185, BCL9L, SHKBP1, CFL1, SFSWAP, SNORA41, PLEKHO2, BEX3, ARF1, PURB,
ACOT8, NAA60, NABP2, GRB2, SNX12, PARP11, OARD1, DPCD, WARS1, BCL2L1, MIR4657, FANCI, RIMBP3, PAFAH1B2, GPATCH8, RNF150, CLCN2, TRIP12, MIR129-2, LHX9, OGG1, SERINC5, PIGS, ARHGAP30, UBR1,
RAC1, ARFIP2, SMAP2, SAP30L-AS1, NCALD, SMG8, FICD, NOL10, CSGALNACT2, TRAPPC1, KCNAB3, TNNT1, SYF2, ETV2, OR2V1, EMC3, EIF3G, NEDD9, DISP1, AP5M1, NTHL1, DNAAF4, FBXW9, ID3, TBPL1,
UGGT2, FASTKD5, LOC100507373, PACS1, NALF2, PLEKHG5, DGKZ, EMC4, PYM1, ZAR1, THOC6, FOS, OGFOD1, ADGRL2, POLA1, MRPL20-AS1, MAF1, TINAGL1, ANKRD34B, CD19, AP4E1, CCDC134, TRIM63, AGAP2, MIR4295,
SF3B2, TWF2, ZNF263, BSCL2, FOXK2, ZNF462, ERBB2, RIMBP3C, ARL5B, TEDC1, TRAPPC10, HOXA6, GPANK1, RBP5, FOXF2, GCN1, C14orf119, SEC24C, SIX5, KCNH2, C9orf78, CPEB4, EIF2B2, PUF60, PDXP,
CDCA8, DMTF1, SLC12A2, STKLD1, TAB3, PARG, DPP3, IPO4, URM1, ACKR1, USP9X, TNFRSF10B, CELF6, SRPK3, PTPRZ1, DMAP1, CDK13, P2RY11, CLK3, NR1H2, BRMS1L, SEC14L1, SLC35A4, COLEC11, PHOSPHO2,
MUC4, ZNF623, SACK1E, C8orf44-SGK3, HCST, COMT, MIR548AA1, RNU4ATAC, XIAP, ZNF467, EIF2AK1, PI15, TMEM9B, SPSB3, CDC26, ARPC4-TTLL3, ZCCHC7, TNFRSF4, MATN4, MAPK1, LYPLA1, MUS81, SYNRG, ZNF184, SMIM15,
CLK2, RPS18, DNAJC2, ATM, VEGFA, C1orf210, TIMM8B, SNORD51, SHQ1, CTDP1, FRA10AC1, ACTB, TNS2, PRR3, HIGD2B, CLASRP, MIR4692, XKR6, NOC2L, SNX6, MTMR4, FAT2, ZSWIM8, WDR26, CHTF8,
RAB11B, KIRREL2, SFTA3, UBA6, ING5, DNAJC7, CTTN, TRIM15, MTIF2, APBA3, BCL6B, SUPT20H, DGKA, NECTIN2, EBNA1BP2, RHOT2, SERGEF, CEP83-DT, PTAR1, LRRC4C, RPL3L, MSH3, PTBP3, RTF2, TERB1,
UPRT, SEC16A, PEX11A, HS3ST3B1, BOK, OTUD7B, TWIST2, DIAPH1, BIRC2, CPB2-AS1, NUDT12, HOXC11, SLX4IP, ASXL2, EIF4A1, SASH3, CUL3, FOSL1, ZBTB43, TMEM68, DNASE1L2, ACVR2A, CPTP, TTC1, USP53,
TSC2, TENT2, SENP3, DDX1, DCTN5, LYSET, DDX39B, HNRNPLL, MAPK10, ZDHHC23, DAP3, PRKCI, PIGT, RABIF, CHN2, CLBA1, LUZP6, HOMER3, RRAS, DTX2, PRELID1, SKP2, GPRIN1, RASIP1, TTC8,
CKMT2-AS1, ARHGEF26-AS1, GATA6, VMP1, NR4A1, ASB16-AS1, ARMH1, RAI14, SENP3-EIF4A1, COA5, ANKRD24, DHX30, MIDN, ZNFX1, TRRAP, MACF1, KCNMA1, AP1B1, SLC8A2, PCNX3, PSME3IP1, SGIP1, MOCS3, WBP1L, SERPINI1,
ADRB2, CEP95, NRAS, TMEM41B, FUBP3, CDK9, ZNF319, C1orf50, TNNI2, ITFG1, ELF2, GTF3C1, RNF167, TMEM128, ARID3A, PEX12, KCNMB1, C17orf58, ZNF593, MAPK14, COX14, MAP2K3, KCNC1, DCAF8, TNKS2,
KBTBD4, MYL5, EXOSC10, HDAC10, CIAO2B, PHC2, DARS1, ACTA2, ID2, ZFAND6, CDKN2AIP, ENPP6, PNKP, RBM22, FAM168B, CBLB, ACTA1, RASAL3, NRXN2, TM2D1, FBXL18, SUPT6H, MLEC, PSMD6, EAF1,
SNORA5C, ERBIN, RAP1GAP, LZTR1, CCDC106, MEA1, SNX1, MAD2L1BP, ANKHD1-EIF4EBP3, SLC43A2, PIH1D2, ZNHIT1, APC, LOC100289495, ZNF581, LASP1, VPS9D1, NGB, TBC1D10C, CPEB1-AS1, MIR1178, IRF2BP1, PARGP1, CHPF, ARID5A,
TADA3, PAK3, WDR35, RPL37, FOXD3, ITGB3BP, PSENEN, MB, SBK2, FUT4, TNFRSF12A, TINF2, CUL7, MIR4734, UBXN10, AZIN2, UGGT1, COPA, MED6, SFMBT2, KIFC2, FBXO36, SRF, EP300, FRRS1,
SNORD105B, BCL11A, TUT7, ACTG1, IGHMBP2, OSTF1, MIR1306, MARS2, ZBTB7B, SLC35F6, SIPA1, POFUT2, TIGD4, TIPARP, NIPAL2, RAMAC, FBXL12, EGFL7, VWA8-AS1, TAOK2, FBXL16, CTR9, JAGN1, PATL1, PSMA5,
DUSP13B, VPS26C, MIR615, RBBP6, ELAVL1, SNORA48, TMEM47, NCCRP1, MTF2, GRTP1, KIAA0753, ENY2, ID4, PSMD13, CBLN2, RUBCN, LIPT1, AAR2, GAS2, KRR1, LST1, NSUN2, SH3BP2, MAPK3, TIMP1,
TFB2M, TOMM40, PRCP
